Thermococcus litoralis: curated Gene Ontology annotations
Source: UniProt-GOA
Evidence codes: IDA direct assay; TAS traceable author statement

glucose-6-phosphate isomerase activity (molecular function, GO:0004347)
- pgiA (Glucose-6-phosphate isomerase): enables, IDA PMID:12560104

iron ion binding (molecular function, GO:0005506)
- pgiA: enables, IDA PMID:12560104

gluconeogenesis (biological process, GO:0006094)
- pgiA: involved in, TAS PMID:12560104

glycolytic process (biological process, GO:0006096)
- pgiA: involved in, TAS PMID:12560104
